Organism: Homo sapiens
Source: MSigDB 2026.2.Hs, GO biological process

Members (26):
ANXA2, ANXA2P2, APOH, CLEC3B, CTSZ, ENO1, F11, F12, FGA, FGB, FGG, HPN, KLKB1, MELTF, PGK1, PLAT, PLAU, PLAUR, PLGRKT, RUNX1, S100A10, SERPINE1, SERPINE2, SERPINF2, THBS1,
TMPRSS9

Set: GOBP_PLASMINOGEN_ACTIVATION
plasminogen activation
Exact source: GO:0031639
